microRNA set: MIR10A
Species: Homo sapiens
Database: miEAA, NPInter mature

microRNAs (30):
hsa-miR-1306-3p hsa-miR-140-3p hsa-miR-143-3p hsa-miR-152-3p hsa-miR-15b-5p hsa-miR-16-1-3p hsa-miR-185-3p hsa-miR-195-3p hsa-miR-219a-5p hsa-miR-30b-3p hsa-miR-30d-3p hsa-miR-30e-3p hsa-miR-326 hsa-miR-330-3p hsa-miR-331-3p hsa-miR-34a-3p hsa-miR-34c-5p hsa-miR-369-3p hsa-miR-379-3p hsa-miR-423-5p hsa-miR-4306 hsa-miR-449a hsa-miR-449b-3p hsa-miR-4644 hsa-miR-4770
hsa-miR-491-3p hsa-miR-532-3p hsa-miR-6088 hsa-miR-758-3p hsa-miR-877-3p
